Organism: Mus musculus
Source: miEAA, NPInter mature

microRNAs (6):
mmu-miR-330-3p, mmu-miR-107-3p, mmu-miR-804, mmu-miR-182-5p, mmu-miR-103-3p, mmu-miR-145a-3p

microRNA set: Cog1
